Set: Motion sickness
Species: Homo sapiens
Database: Enrichr library Jensen DISEASES
Set type: genes associated with a disease
Resource: http://diseases.jensenlab.org/

Genes (12):
- AVP (arginine vasopressin)
- BLOC1S5 (biogenesis of lysosomal organelles complex 1 subunit 5)
- EXT2 (exostosin glycosyltransferase 2)
- FOS (Fos proto-oncogene, AP-1 transcription factor subunit)
- HTR3A (5-hydroxytryptamine receptor 3A)
- HTR7 (5-hydroxytryptamine receptor 7)
- IRGC (immunity related GTPase cinema)
- OTOL1 (otolin 1)
- SEMG1 (semenogelin 1)
- TAC1 (tachykinin precursor 1)
- TACR1 (tachykinin receptor 1)
- TIMCC (TIM double twin CX3C motif chaperone)
